PIP2
Homo sapiens, DGIdb

Targets (8):
- KCNJ5 (potassium inwardly rectifying channel subfamily J member 5): activator; GuideToPharmacology
- ITPR1 (inositol 1,4,5-trisphosphate receptor type 1): inhibitor; GuideToPharmacology
- TRPM2 (transient receptor potential cation channel subfamily M member 2): activator; GuideToPharmacology
- TRPM4 (transient receptor potential cation channel subfamily M member 4): activator; GuideToPharmacology
- PLD2 (phospholipase D2): activator; GuideToPharmacology
- KCNJ9 (potassium inwardly rectifying channel subfamily J member 9): activator; GuideToPharmacology
- KCNQ4 (potassium voltage-gated channel subfamily Q member 4): activator; GuideToPharmacology
- KCNQ2 (potassium voltage-gated channel subfamily Q member 2): activator; GuideToPharmacology
